FAT4-related neurodevelopmental disorder
Homo sapiens, GenCC gene-disease validity submissions

Identifier: MONDO:0100603

Genes (1):
- FAT4 (FAT atypical cadherin 4): definitive (autosomal recessive, ClinGen) PMID:24056717 PMID:24913602; strong (autosomal recessive, PanelApp Australia) PMID:29681106
